Organism: Homo sapiens
Source: Enrichr library Rummagene transcription factors
Set type: gene sets mined from supplementary tables of open-access papers
Resource: https://rummagene.com/

Genes (43):
- ADAMTS1 (ADAM metallopeptidase with thrombospondin type 1 motif 1)
- ADGRF5 (adhesion G protein-coupled receptor F5)
- ANXA2 (annexin A2)
- ANXA2P2 (annexin A2 pseudogene 2)
- AQP1 (aquaporin 1 (Colton blood group))
- ARHGAP45 (Rho GTPase activating protein 45)
- C1R (complement C1r)
- C1S (complement C1s)
- C7 (complement C7)
- CLU (clusterin)
- COL1A1 (collagen type I alpha 1 chain)
- COXFA4L2 (cytochrome c oxidase hypoxia associated subunit FA4L2)
- CP (ceruloplasmin)
- CXCL12 (C-X-C motif chemokine ligand 12)
- DDIT4 (DNA damage inducible transcript 4)
- DNAJB1 (DnaJ heat shock protein family (Hsp40) member B1)
- EDNRB (endothelin receptor type B)
- EPHA2 (EPH receptor A2)
- FGF7 (fibroblast growth factor 7)
- FRMD3 (FERM domain containing 3)
- FXYD6 (FXYD domain containing ion transport regulator 6)
- FXYD6P3 (FXYD domain containing ion transport regulator 6 pseudogene 3)
- GADD45A (growth arrest and DNA damage inducible alpha)
- GNG11 (G protein subunit gamma 11)
- H2AZ1 (H2A.Z variant histone 1)
- HIGD1B (HIG1 hypoxia inducible domain family member 1B)
- IL1R1 (interleukin 1 receptor type 1)
- LAMC3 (laminin subunit gamma 3)
- LGALS3 (galectin 3)
- MDFIC (MyoD family inhibitor domain containing)
- MGP (matrix Gla protein)
- NFKBIA (NFKB inhibitor alpha)
- PCOLCE (procollagen C-endopeptidase enhancer)
- RALGPS2 (Ral GEF with PH domain and SH3 binding motif 2)
- RARRES2 (retinoic acid receptor responder 2)
- REM1 (RRAD and GEM like GTPase 1)
- RGS5 (regulator of G protein signaling 5)
- RHOJ (ras homolog family member J)
- S100A5 (S100 calcium binding protein A5)
- SPTBN1 (spectrin beta, non-erythrocytic 1)
- TIMP3 (TIMP metallopeptidase inhibitor 3)
- VEGFA (vascular endothelial growth factor A)
- VTN (vitronectin)

Gene list: PMC9662277-AD-13-6-1939-s.pdf-17-PRRX1 PRRX1
Study: PMC9662277
